generalized anxiety disorder
Mus musculus, Rat Genome Database disease ontology annotations

An anxiety disorder that is characterized by long-lasting anxiety that is not focused on any one object or situation.

Identifier: DOID:14320
Parent terms: is a anxiety disorder
Evidence codes: IAGP association of genotype and phenotype; ISO sequence orthology

Genes annotated directly (4):
- Slc6a4 (solute carrier family 6 (neurotransmitter transporter, serotonin), member 4): treatment, ISO PMID:22907732
- Htr1b (5-hydroxytryptamine (serotonin) receptor 1B): sexual dimorphism, ISO PMID:28923721
- Gper1 (G protein-coupled estrogen receptor 1): severity, ISO PMID:27512921
- Zfp462 (zinc finger protein 462): IAGP from MouseDO
